Organism: Aspergillus nidulans FGSC A4
Source: Gene Ontology annotations
Aspect: biological process
Evidence codes: IBA biological aspect of ancestor

Genes annotated directly: involved in, IBA (6):
- atg2 (protein atg2)
- hsv2
- atg18
- ANIA_05463 (uncharacterized protein)
- atg3
- atg12

GO term: glycophagy
The selective degradation of glycogen by macroautophagy.
Identifier: GO:0061723
Parent terms: is a glycogen catabolic process; is a macroautophagy
